positive regulation of secondary heart field cardioblast proliferation
Mus musculus, Gene Ontology annotations

Any process that activates or increases the frequency, rate or extent of cardioblast proliferation in the second heart field. A cardioblast is a cardiac precursor cell. It is a cell that has been committed to a cardiac fate, but will undergo more cell division rather than terminally differentiating. The secondary heart field is the region of the heart that will form the majority of the mesodermal component of the right ventricle, the arterial pole (outflow tract) and the venous pole (inflow tract).

Identifier: GO:0072513
Synonyms: negative regulation of second heart field cardioblast proliferation
Parent terms: is a regulation of secondary heart field cardioblast proliferation; is a positive regulation of cell population proliferation
Aspect: biological process
Evidence codes: IDA direct assay; IGI genetic interaction; IMP mutant phenotype

Genes annotated directly (5):
- Eya1 (EYA transcriptional coactivator and phosphatase 1): acts upstream of or within, IGI with Six1 PMID:21364285
- Gng5 (G protein subunit gamma 5): acts upstream of or within, IMP PMID:24599258
- Six1 (sine oculis-related homeobox 1): acts upstream of or within, IGI with Eya1 (occurs in heart) PMID:21364285
- Tbx1 (T-box 1): acts upstream of or within, IDA PMID:19745164
- Tbx5 (T-box 5): acts upstream of or within, IMP PMID:22898775
